NONMMUG001910
Mus musculus, miEAA, NPInter mature

microRNAs (2):
- mmu-miR-384-3p
- mmu-miR-202-5p
